Organism: Drosophila melanogaster
Source: FlyEnrichr library GO Cellular Component 2018
Set type: genes annotated to a Gene Ontology cellular component

Genes (30):
- B52 (B52)
- CG14230 (uncharacterized protein)
- CG17266 (uncharacterized protein)
- CG3335 (uncharacterized protein)
- CG3927 (uncharacterized protein)
- CG4021 (uncharacterized protein)
- crn (crooked neck)
- ctrip (circadian trip)
- HnRNP-K (Heterogeneous nuclear ribonucleoprotein K)
- Hrb87F (Heterogeneous nuclear ribonucleoprotein at 87F)
- lark (lark)
- LS2 (Large Subunit 2)
- maca (maca)
- Mettl3 (Methyltransferase like 3)
- NiPp1 (Nuclear inhibitor of Protein phosphatase 1)
- nsr (novel spermatogenesis regulator)
- qkr58E-3 (quaking related 58E-3)
- Rbp1 (RNA-binding protein 1)
- Rbp1-like (Rbp1-like)
- Rsf1 (Repressor splicing factor 1)
- rump (rumpelstiltskin)
- SC35 (SR family splicing factor SC35)
- SF2 (Splicing factor 2)
- Slu7 (Slu7)
- sqd (squid)
- srl (spargel)
- sug (sugarbabe)
- ttm2 (tiny tim 2)
- U2af50 (U2 small nuclear riboprotein auxiliary factor 50)
- x16 (x16 splicing factor)

Set: nuclear speck (GO:0016607)
